TBC1D2 (Homo sapiens): relations recorded in curated interaction databases

TBC1D2 interacts with AHCY (IntAct) [PMID 28877994]; AP1B1 (BioGRID) [PMID 22863883]; AURKA (IntAct/BioGRID) [PMID 24412244]; BUB1 (IntAct/BioGRID) [PMID 24412244]; CCDC103 (BioGRID) [PMID 33961781]; CCND1 (IntAct/BioGRID) [PMID 24412244]; CDC42 (IntAct) [PMID 21311754]; CPSF6 (BioGRID) [PMID 22939629]; CTTN (IntAct) [PMID 28877994]; DCC (IntAct/BioGRID) [PMID 24412244]; DNM1 (BioGRID) [PMID 22863883]; DYRK1A (BioGRID) [PMID 30979931]; FAM83D (BioGRID) [PMID 33961781]; GABARAPL1 (BioGRID) [PMID 22354992]; GEMIN6 (BioGRID) [PMID 33961781]; HMMR (BioGRID) [PMID 33961781]; ILF2 (BioGRID) [PMID 22939629]; INTS9 (BioGRID) [PMID 22863883]; ISCA1 (BioGRID) [PMID 33961781]; KCTD6 (IntAct/BioGRID) [PMID 32296183]; KRT40 (BioGRID) [PMID 33961781]; MAP1LC3A (BioGRID) [PMID 22354992]; MLH3 (IntAct/BioGRID) [PMID 24412244]; NAPA (IntAct) [PMID 28877994]; NAPG (IntAct) [PMID 28877994].
TBC1D2 interacts with PDGFRL (IntAct/BioGRID) [PMID 24412244]; PHGDH (IntAct) [PMID 28877994]; PLEKHA7 (IntAct) [PMID 28877994]; POLD1 (BioGRID) [PMID 22863883]; RBBP4 (BioGRID) [PMID 37689310]; RBBP7 (BioGRID) [PMID 37689310]; RNF123 (BioGRID) [PMID 29676528]; RPN1 (IntAct) [PMID 28877994]; RPRD1B (IntAct) [PMID 28877994]; RPSA (IntAct) [PMID 28877994]; RRBP1 (IntAct) [PMID 28877994]; RSPRY1 (IntAct) [PMID 28877994]; SAFB (IntAct) [PMID 28877994]; SASS6 (BioGRID) [PMID 33961781]; SDC4 (IntAct) [PMID 28877994]; SEC13 (IntAct) [PMID 28877994]; SEC23A (IntAct) [PMID 28877994]; SEC23B (IntAct) [PMID 28877994]; SEC24C (IntAct) [PMID 28877994]; SEH1L (IntAct) [PMID 28877994]; SEMA7A (IntAct) [PMID 28877994]; SEPHS1 (IntAct) [PMID 28877994]; SEPTIN2 (IntAct) [PMID 28877994]; SEPTIN7 (IntAct) [PMID 28877994]; SERPINH1 (IntAct) [PMID 28877994].
TBC1D2 interacts with SET (IntAct) [PMID 28877994]; SETD1A (IntAct) [PMID 28877994]; SETDB1 (BioGRID) [PMID 33961781]; SF1 (IntAct) [PMID 28877994]; SFPQ (IntAct) [PMID 28877994]; SGF29 (IntAct) [PMID 28877994]; SGTA (IntAct) [PMID 28877994]; SH3GL1 (IntAct) [PMID 28877994]; SH3KBP1 (IntAct) [PMID 28877994]; SHKBP1 (IntAct) [PMID 28877994]; SIPA1L3 (IntAct) [PMID 28877994]; SLBP (IntAct) [PMID 28877994]; SMN1 (IntAct) [PMID 28877994]; SMN2 (IntAct) [PMID 28877994]; SMTN (IntAct) [PMID 28877994]; SNRNP70 (IntAct) [PMID 28877994]; SNW1 (IntAct) [PMID 28877994]; SNX9 (IntAct) [PMID 28877994]; SORBS1 (IntAct) [PMID 28877994]; SORBS2 (IntAct) [PMID 28877994]; SPINT1 (IntAct) [PMID 28877994]; SPTAN1 (IntAct) [PMID 28877994]; SPTBN1 (IntAct) [PMID 28877994]; SQSTM1 (IntAct) [PMID 28877994]; SRC (IntAct) [PMID 28877994].
TBC1D2 interacts with SRRM2 (IntAct) [PMID 28877994]; SRRT (IntAct) [PMID 28877994]; SSR1 (IntAct) [PMID 28877994]; STOML2 (IntAct) [PMID 28877994]; STON2 (IntAct) [PMID 28877994]; TBC1D4 (BioGRID) [PMID 22863883]; TCEAL9 (BioGRID) [PMID 33961781]; TRIM37 (BioGRID) [PMID 32908313]; TRIM67 (BioGRID) [PMID 36215168]; TRIP10 (BioGRID) [PMID 22863883]; TSEN2 (BioGRID) [PMID 22863883]; ZBTB43 (BioGRID) [PMID 33961781].